mRNA transport
Nakaseomyces glabratus CBS 138, Gene Ontology annotations

The directed movement of mRNA, messenger ribonucleic acid, into, out of or within a cell, or between cells, by means of some agent such as a transporter or pore.

Identifier: GO:0051028
Parent terms: is a RNA transport
Child terms with annotated genes: mRNA export from nucleus (13)
Aspect: biological process
Evidence codes: IEA electronic annotation

Genes annotated directly (3):
- CAGL0C00583g: acts upstream of or within, IEA
- CAGL0F03531g: acts upstream of or within, IEA
- CAGL0K07942g: acts upstream of or within, IEA

Further genes annotated to more specific terms (13):
CAGL0I08063g, CAGL0H10494g, CAGL0G03399g, CAGL0L09130g, CAGL0J07854g, CAGL0K03729g, CAGL0F00319g, SUS1, CAGL0J06776g, CAGL0J06534g, CAGL0M09251g, CAGL0D03674g, CAGL0A03117g
